# Hereditary elliptocytosis

Organism: Homo sapiens
Source: Enrichr library Rare Diseases GeneRIF ARCHS4 Predictions
Set type: genes associated with a disease
Resource: https://www.ncbi.nlm.nih.gov/gene/about-generif

Genes (200):
ABCA7, ABCB10, ABTB1, AC073850.6, ADIPOR1, AHSP, ALAD, ALAS2, ANK1, ARAP1, ASCC2, BCL2L1, BLVRB, BMP2K, C11orf21, CA1, CAT, CCND3, CNPPD1, CPOX, CR1L, CTC-756D1.1, DCAF12, DDI2, DMTN,
DNM2, DOCK11, DOCK8, DYSF, E2F2, EHBP1L1, EIF2AK1, EPB41, EPB42, EPOR, ERFE, ERMAP, FAM117A, FAM178B, FAM53B, FBXO7, FECH, FERMT3, FHDC1, FKBP8, FOXO3, FOXO4, FYB1, GATA1, GFI1B,
GLT1D1, GMPR, GPR146, GRK6, GTPBP2, GYPA, GYPB, GYPC, GYPE, HBA1, HBA2, HBB, HBBP1, HBD, HBG1, HBG2, HBM, HBQ1, HECTD4, HEMGN, HERC1, HIRA, HK1, HMBS, HPS1,
IFIT1B, IGF2R, IKZF1, IL17RA, IQSEC1, JAK2, KAT2B, KCNH2, KDM7A, KEL, KLF1, KLF13, KLF3, LDB1, LPIN2, LRRK2, LYL1, LYST, MAN2A2, MAP2K3, MAPK14, MARCHF8, MARF1, MBNL1, MBNL3,
MED25, MIMS2, MKRN1, MNDA, MPP1, MXI1, MYO1F, NADK, NATD1, NBEAL2, NCOA4, NFE2, NIBAN1, NPRL3, NUDT4, NUDT4B, NUDT4P2, OR2W3, OSBP2, PADI4, PGLYRP1, PHOSPHO1, PICALM, PIGQ, PIM1,
PKLR, PPP3R1, PRKCB, R3HDM4, RAB3IL1, RANBP10, RBM38, RHAG, RHCE, RILP, RIOK3, RIPOR2, RIPOR3, RNF10, RNF123, RXRA, SIAH2, SLC12A6, SLC25A37, SLC25A39, SLC4A1, SLC6A9, SLFN14, SMAP2, SMCHD1,
SMIM1, SNCA, SORL1, SPN, SPTA1, SPTB, SSH2, STAT5B, STK11, STK40, STOM, STRADB, STXBP2, TAL1, TANGO2, TCP11L2, TENT5C, TESC, TFRC, THEMIS2, TLCD4, TLN1, TMCC2, TNFRSF10C, TRAK2,
TRANK1, TREML2, TRIM10, TRIM58, TSPO2, UBAC1, UBXN6, UNC13D, UROD, USP15, USP24, USP32, VSIR, WDR26, WDR81, WDTC1, WIPF1, WNK1, XK, XPO7, YBX3, YOD1, YPEL3, YPEL4, ZER1
